Compound: TALMAPIMOD
Species: Homo sapiens
Database: Probes & Drugs

Targets (5):
- ACTR2 (actin related protein 2): biochemical pActivity 8.4
- MAPK11 (mitogen-activated protein kinase 11): inhibitor; biochemical pActivity 7.01
- MAPK14 (mitogen-activated protein kinase 14): inhibitor, modulator; biochemical pActivity 8.05; cellular pActivity 7.23; drug target
- MAPKAPK2 (MAPK activated protein kinase 2): biochemical pActivity 7.72
- NQO2 (N-ribosyldihydronicotinamide:quinone dehydrogenase 2): biochemical pActivity 5.0
